Organism: Gallus gallus
Source: Gene Ontology annotations
Aspect: molecular function
Evidence codes: IEA electronic annotation

Genes annotated directly (1):
- MSMP (microseminoprotein, prostate associated): enables, IEA

GO term: CCR2 chemokine receptor binding
Binding to a CCR2 chemokine receptor.
Identifier: GO:0031727
Synonyms: monocyte chemoattractant protein 1 receptor binding
Parent terms: is a CCR chemokine receptor binding
